Organism: Schizosaccharomyces pombe
Source: Gene Ontology annotations
Aspect: biological process
Evidence codes: IBA biological aspect of ancestor; IDA direct assay

Genes annotated directly (3):
- alr1 (alanine racemase Alr1): involved in, IDA PMID:11244061
- SPOM_SPAC1039.06: involved in, IBA
- sry1 (serine racemase Sry1): involved in, IDA PMID:19640845

GO term: D-serine catabolic process
The chemical reactions and pathways resulting in the breakdown of D-serine.
Identifier: GO:0036088
Synonyms: D-serine breakdown; D-serine catabolism; D-serine degradation
Parent terms: is a D-amino acid catabolic process
